GO term: vitamin E binding
Species: Macaca mulatta
Database: Gene Ontology annotations
Description: Binding to a vitamin E, tocopherol, which includes a series of eight structurally similar compounds. Alpha-tocopherol is the most active form in humans and is a powerful biological antioxidant.
Identifier: GO:0008431
Synonyms: tocopherol binding
Parent terms: is a vitamin binding; is a heterocyclic compound binding
Aspect: molecular function
Evidence codes: IBA biological aspect of ancestor; IEA electronic annotation

Genes annotated directly (2):
- AFM (afamin): enables, IEA; IBA
- TTPA (alpha tocopherol transfer protein): enables, IBA
